GOCC_PROTON_TRANSPORTING_V_TYPE_ATPASE_COMPLEX
Homo sapiens, MSigDB 2026.2.Hs, GO cellular component

proton-transporting V-type ATPase complex

Exact source: GO:0033176

Members (29):
- ATP6V0D2 (ATPase H+ transporting V0 subunit d2)
- ATP6V1H (ATPase H+ transporting V1 subunit H)
- ATP6V1G2 (ATPase H+ transporting V1 subunit G2)
- ATP6V1E1 (ATPase H+ transporting V1 subunit E1)
- VMA22 (vacuolar ATPase assembly factor VMA22)
- ATP6V0B (ATPase H+ transporting V0 subunit b)
- VMA12 (vacuolar ATPase assembly factor VMA12)
- ATP6V1F (ATPase H+ transporting V1 subunit F)
- ATP6V0A1 (ATPase H+ transporting V0 subunit a1)
- ATP6V1B2 (ATPase H+ transporting V1 subunit B2)
- ATP6V0E2 (ATPase H+ transporting V0 subunit e2)
- ATP6V0A4 (ATPase H+ transporting V0 subunit a4)
- ATP6V1C2 (ATPase H+ transporting V1 subunit C2)
- ATP6V1B1 (ATPase H+ transporting V1 subunit B1)
- ATP6V1D (ATPase H+ transporting V1 subunit D)
- ATP6AP2 (ATPase H+ transporting accessory protein 2)
- RNASEK (ribonuclease K)
- ATP6V1E2 (ATPase H+ transporting V1 subunit E2)
- ATP6V1G1 (ATPase H+ transporting V1 subunit G1)
- ATP6V1A (ATPase H+ transporting V1 subunit A)
- ATP6V1G3 (ATPase H+ transporting V1 subunit G3)
- ATP6V0D1 (ATPase H+ transporting V0 subunit d1)
- SPAAR (small regulatory polypeptide of amino acid response)
- ATP6AP1 (ATPase H+ transporting accessory protein 1)
- ATP6V1C1 (ATPase H+ transporting V1 subunit C1)
- ATP6V0E1 (ATPase H+ transporting V0 subunit e1)
- ATP6V0C (ATPase H+ transporting V0 subunit c)
- TCIRG1 (T cell immune regulator 1, ATPase H+ transporting V0 subunit a3)
- ATP6V0A2 (ATPase H+ transporting V0 subunit a2)
